GO term: response to calcium ion
Species: Candida albicans SC5314
Database: Gene Ontology annotations
Description: Any process that results in a change in state or activity of a cell or an organism (in terms of movement, secretion, enzyme production, gene expression, etc.) as a result of a calcium ion stimulus.
Identifier: GO:0051592
Synonyms: response to Ca2+ ion
Parent terms: is a response to metal ion
Child terms with annotated genes: cellular response to calcium ion (4)
Aspect: biological process
Evidence codes: IMP mutant phenotype

Genes annotated directly (1):
- CNB1 (calcineurin regulatory subunit B): acts upstream of or within, IMP PMID:16113294

Further genes annotated to more specific terms (4):
- CMK2 (calmodulin-dependent protein kinase)
- CMP1 (calcineurin catalytic subunit A)
- CRZ1 (DNA-binding transcription factor)
- PHR1 (Phr1p)
